GO term: cell aggregation
Species: Homo sapiens
Database: Gene Ontology annotations
Description: The clustering together and adhesion of initially separate cells to form an aggregate. Examples include the clustering of unicellular organisms or blood cells in suspension and the condensation of mesenchymal cells during cartilage formation.
Identifier: GO:0098743
Parent terms: is a cellular process
Child terms with annotated genes: cartilage condensation (7)
Aspect: biological process
Evidence codes: IMP mutant phenotype

Genes annotated directly (1):
- MPZ (myelin protein zero): involved in, IMP PMID:18337304

Further genes annotated to more specific terms (7):
BMP1, MGP, OTOR, SOX5, SOX6, SOX9, WNT7A
